abnormal P wave
Mus musculus, Mouse Genome Informatics, Mammalian Phenotype annotations of single-gene genotypes

any anomaly in the P wave which represents atrial depolarization and corresponds to electrical impulses rather than mechanical atria contractions; irregular or absent P waves may indicate arrhythmia and the shape of the P waves may indicate atrial problems

Identifier: MP:0004070
Parent terms: is a abnormal sinoatrial node conduction; is a abnormal heart electrocardiography waveform feature
Child terms with annotated genes: prolonged P wave (13); decreased P wave amplitude (3); absent P wave (4)

Genes whose perturbation gives this phenotype (7):
- Des (desmin): Des<tm1.1Ccrs>/Des<+> PMID:25394388
- Mir1a-1 (microRNA 1a-1): Mir1a-1<tm1Dsr>/Mir1a-1<tm1Dsr> PMID:24252873
- Hnrnpa1 (heterogeneous nuclear ribonucleoprotein A1): Hnrnpa1<tm1.1Cyf>/Hnrnpa1<+> PMID:28077597
- Rbm20 (RNA binding motif protein 20): Rbm20<em3Wguo>/Rbm20<em3Wguo> PMID:35041844
- Akap10 (A kinase anchor protein 10): Akap10<Gt(RRC139)Byg>/Akap10<Gt(RRC139)Byg> PMID:17485678
- Kcnq1 (potassium voltage-gated channel, subfamily Q, member 1): Kcnq1<tm1Kpfe>/Kcnq1<tm1Kpfe> PMID:11226272
- Tbx3 (T-box 3): Tbx3<tm2.1Moon>/Tbx3<tm2.1Moon> PMID:22203979

Further genes annotated to more specific terms (17):
Tbx5 Slc2a8 Idua Scn5a Fam13b Dmd Gsk3b Gja5 Xirp1 Hopx Gt(ROSA)26Sor Mir208a Lmna Ighmbp2 Gja1 Dsg2 Nup155
